Organism: Mus musculus (genes given as human orthologs)
Source: Harmonizome
observed phenotypes of transgenic mice collected from mouse phenotyping studies

SMOC1 (high palate; Height of the palate more than 2 SD above the mean (objective) or palatal height at the level of the first permanent molar more than twice the height of the teeth (subjective). (Human Phenotype Ontology, HP_0000218))
B2M (increased gamma-delta intraepithelial t cell number; greater number of a gamma-delta T cell present in columnar epithelia such as in the gastrointestinal tract; intraepithelial T cells often have distinct developmental pathways and activation requirements (Mammalian Phenotype Ontology, MP_0008350))
PITPNA, PLTP, TTPA (abnormal vitamin e level; any anomaly in the concentration of vitamin E, tocopherol, including a series of eight structurally similar compounds; alpha-tocopherol is the most active form in humans and is a powerful biological antioxidant (Mammalian Phenotype Ontology, MP_0011231))
HAVCR2, KLB, NOX4, PADI4, TICAM1, TLR4 (decreased susceptibility to weight loss; smaller decrease in body weight over time when compared to the average decrease in weight in response to dietary modification, fasting or caloric restriction, infection or xenobiotic treatment (Mammalian Phenotype Ontology, MP_0010181))
EMX2 (absent internal female genitalia; absence of the internal feminine genital organs, including the ovaries, uterine tubes, uterus, uterine cervix, and vagina (Mammalian Phenotype Ontology, MP_0009210))
EPHA4, MAP3K12, MAPK8IP3, PLXNA4 (abnormal anterior commissure pars anterior morphology; any structural anomaly of the small horseshoe-shaped anterior part of the anterior commissure which pass into the two olfactory bulbs (Mammalian Phenotype Ontology, MP_0010859))
GFRA2, PHOX2A (small submandibular ganglion; reduced size of the small parasympathetic ganglion of the lingual nerve (Mammalian Phenotype Ontology, MP_0001036))
EMX2, WNT9B (absent cranial vagina; absence of the upper third of the female reproductive canal located between the uterus and the vulva, usually due to a developmental arrest or agenesis of the caudal Mullerian ducts (Mammalian Phenotype Ontology, MP_0009072))
CLCN5 (increased urine insulin level; a greater amount of insulin in the urine compared to the normal state (Mammalian Phenotype Ontology, MP_0011559))
ISL1 (abnormal splanchnic mesoderm morphology; any structural abnormality of the inner layer of lateral plate mesoderm, located above (dorsally) the endoderm, which forms the circulatory system and future gut wall (Mammalian Phenotype Ontology, MP_0012179))
CDKN1B, VAV2 (enlarged adrenal medulla; increased size of the inner portion of the adrenal gland that consists mainly of chromaffin cells (Mammalian Phenotype Ontology, MP_0008300))
DTNBP1, KXD1, PMEL (abnormal choroid melanocyte morphology; any structural anomaly of the cells that produce pigment in the choroid (Mammalian Phenotype Ontology, MP_0010191))
CD109, HR, ZDHHC21 (dilated hair follicles; the luminal space of the hair follicle is increased in volume or area, sometimes with an increase of contained fluid or sebum (Mammalian Phenotype Ontology, MP_0010699))
CDKN1B, CRB1, PFDN5 (abnormal retina outer limiting membrane morphology; any structural anomaly of the row of junctional complexes between the plasma membranes of rod segments and the Muller glia cells; this barrier separates the layer of inner and outer segments of the rods and cones from the outer nuclear layer and forms a blood-retina barrier (Mammalian Phenotype Ontology, MP_0010236))
ALDH1A2, MECOM, TBXT, TBX3, TBX4 (abnormal hindlimb bud morphology; any structural anomaly of the limb bud that develops into a hindlimb (usually the leg or back limb in mammalian species) (Mammalian Phenotype Ontology, MP_0013167))
ABCC6, MMP9 (increased susceptibility to dystrophic cardiac calcinosis; more likely to be stricken by dystrophic cardiac calcinosis (Mammalian Phenotype Ontology, MP_0002839))
ALDH1A3, FOXC1, KAT6B (abnormal nasolacrimal duct morphology; any structural anomaly of the paired channels leading from the lacrimal sacs to the inferior meatus of the nose, through which tears are conducted through the nasal cavity (Mammalian Phenotype Ontology, MP_0008969))
HNF1B (absent visceral endoderm; absence of the primitive endoderm-derived tissue which remains in contact with and surrounds the extra-embryonic ectoderm and the epiblast and provides signals for the differentiation and patterning of the epiblast; a small number of visceral endoderm cells also contribute to the endoderm of the embryonic gut (Mammalian Phenotype Ontology, MP_0012158))
HR (absent hair follicle dermal papilla; absence of the mesodermal signaling center of the hair follicle consisting of closely packed specialized mesenchymal fibroblasts (Mammalian Phenotype Ontology, MP_0010687))
TXNIP (abnormal circulating antithrombin level; aberrant blood level of the family of glycoproteins which neutralize the ability of thrombin to promote blood coagulation (Mammalian Phenotype Ontology, MP_0012324))
ARHGDIA, PDGFRB (absent podocytes; absence of a modified epithelial cell of the visceral layer of the Bowman capsule in the renal corpuscle; it has a small perikaryon and a number of primary and secondary foot processes that interdigitate with those of other podocytes and are attached to the outer surface of the glomerular capillary basement membrane (Mammalian Phenotype Ontology, MP_0008137))
ALOX5, ALOX5AP, IL10, ORAI1, PTGES (abnormal leukotriene level; abnormal concentration of a family of mediators derived from arachidonic acid which normally stimulate smooth muscle contraction, increase vascular permeability, and may be chemoattractants for inflammatory cells (Mammalian Phenotype Ontology, MP_0009813))
CARD9, CLEC6A, FASTK, FCER1G, MUC5B (decreased interleukin-23 secretion; reduction in the production or release of a heterodimeric cytokine that plays a role in innate and adaptive immune responses; it is produced by dendritic cells, macrophages and a variety of other immune cells (Mammalian Phenotype Ontology, MP_0008691))
DCBLD2, PECAM1 (abnormal lung endothelial cell migration; anomaly in the movement of endothelial cells or their precursors to the appropriate location in the pulmonary vasculature (Mammalian Phenotype Ontology, MP_0011132))
GJA5, RXRA (mitral valve stenosis; A mitral valve disease that is characterized by the narrowing of the orifice of the mitral valve of the heart. (Human Disease Ontology, DOID_1754))
CHUK, CREBBP, DNMT3B (wide frontal bone; increased width of the bone forming the forehead and roof of the eye orbit (Mammalian Phenotype Ontology, MP_0004379))
CFTR (ileum hypertrophy; an increase in the bulk size of the portion of the small intestine that extends from the jejunum to the colon due to cell enlargement (Mammalian Phenotype Ontology, MP_0009484))
NFIC (absent molar root; absence of the part of a molar tooth that is implanted in the gum; mandibular and maxillary molars usually have two and three roots, respectively (Mammalian Phenotype Ontology, MP_0011166))
EGR2, LGI4 (decreased diameter of radius; reduced width of the cross-sectional distance that extends from one lateral edge of the radius, through its center and to the opposite lateral edge (Mammalian Phenotype Ontology, MP_0008155))
CAV1, EPG5, KDM3A, LCLAT1, LPIN1, PCK1 (abnormal white fat cell lipid droplet size; anomaly in the size of the single large lipid droplet or vacuole of white fat cells (Mammalian Phenotype Ontology, MP_0009120))

Collection: MPO Gene-Phenotype Associations
